negative regulation of transcription by RNA polymerase III
Canis lupus familiaris, Gene Ontology annotations

Any process that stops, prevents, or reduces the frequency, rate or extent of transcription mediated by RNA polymerase III.

Identifier: GO:0016480
Synonyms: down regulation of transcription from RNA polymerase III promoter; down-regulation of transcription from RNA polymerase III promoter; downregulation of transcription from RNA polymerase III promoter; negative regulation of transcription from Pol III promoter; negative regulation of transcription from RNA polymerase III promoter
Parent terms: is a regulation of transcription by RNA polymerase III; is a negative regulation of DNA-templated transcription
Regulates: negatively regulates transcription by RNA polymerase III
Aspect: biological process
Evidence codes: IBA biological aspect of ancestor; IEA electronic annotation

Genes annotated directly (2):
- MAF1 (MAF1 homolog, negative regulator of RNA polymerase III): involved in, IEA; IBA
- SETD5 (SET domain containing 5): involved in, IEA
